GO term: mitochondrial inner membrane fusion
Species: Mus musculus
Database: Gene Ontology annotations
Description: The membrane organization process that joins two mitochondrial inner membranes to form a single membrane.
Identifier: GO:1990627
Synonyms: mitochondrion inner membrane fusion
Parent terms: is a inner mitochondrial membrane organization; part of mitochondrial fusion
Aspect: biological process
Evidence codes: IDA direct assay; IEA electronic annotation; IMP mutant phenotype; ISO sequence orthology

Genes annotated directly (3):
- Opa1 (OPA1, mitochondrial dynamin like GTPase): involved in, IDA PMID:24703695; IDA PMID:28636943; IEA; ISO
- Oma1 (OMA1 zinc metallopeptidase): involved in, IDA PMID:37816711
- Mims1 (mitochondrial inner membrane scaffold 1): involved in, IMP (part of adaptive thermogenesis) PMID:37816711
